# bullous congenital ichthyosiform erythroderma

Organism: Rattus norvegicus
Source: Alliance of Genome Resources disease annotations
Evidence codes: IEA electronic annotation

An ichthyosis characterized by congenital erythema and widespread skin blistering, blisters develop into gray hyperkeratoses with a lichenified appearance, and that has material basis in heterozygous mutation in the KRT2 gene on chromosome 12q13.

Associated genes (1):
- Krt2 (keratin 2): implicated via orthology, IEA based on KRT2 (Hsa), Krt2 (Mmu)

Identifier: DOID:0060877
Synonyms: bullous type ichthyosis; bullous type ichthyosis of Siemens; bullous type of ichthyosis; IBS; ichthyosis bullosa of Siemens; Siemens ichthyosis bullosa
Parent terms: is a autosomal dominant disease; is a ichthyosis; is a Genetic Skin Diseases
